Gene list: HP_SPONDYLOLYSIS
Species: Homo sapiens
Database: MSigDB 2026.2.Hs, Human Phenotype Ontology
Description: Spondylolysis. Spondylolysis is an osseous defect of the pars interarticularis, thought to be a developmental or acquired stress fracture secondary to chronic low-grade trauma. [https://orcid.org/0000-0002-0736-9199, PMID:20440613]
Exact source: HP:0003304

Members (8):
CTSK, AGA, FLNB, ZFX, FLNA, ALPK3, RUNX2, LMX1B
